Lablab purpureus: curated Gene Ontology annotations
Source: UniProt-GOA
Evidence codes: EXP inferred from experiment; NAS non-traceable author statement

alpha-mannosidase activity (molecular function, GO:0004559)
- C0HJW7 (Alpha-mannosidase): enables, EXP PMID:23422784

protein storage vacuole lumen (cellular component, GO:0034495)
- FRIL (Flt3 receptor-interacting lectin): located in, NAS PMID:24907509
